Organism: Homo sapiens
Source: ChEA3 tissue library, prostate
Content: genes co-expressed with the factor in samples of this tissue

Co-expressed genes (300):
RAVER1, TCF3, EDC4, AXIN1, PTBP1, TRAF7, LMNB2, KLC2, GIT1, RRP1B, CAD, LLGL1, DHX37, PELP1, DDX54, TOMM40, MAPK7, NCLN, HROB, SETD1A, MEN1, RNF26, HGS, ZNF598, PPP1R9B,
FLII, KHSRP, SLC4A2, DCAF15, FZD2, POLD1, MYBBP1A, DHX38, POLRMT, MTA2, KLF16, CDC25B, CSNK1G2, MTA1, RAB35, KIF18B, FBXL19, RNF126, REXO1, CCNF, INCENP, TP53I13, UHRF1, WDR5, SAMD1,
SSRP1, CTDNEP1, GNA12, SMARCD1, CARM1, GATAD2A, EIF5A, ZNF668, TAF6, ADRM1, SENP3, VAC14, TRIM65, E2F4, SACK1H, ESPL1, IRAK1, PLCB3, PRMT5, IPO4, PPP6R1, RPS6KA4, DNAAF5, NUP62, RPTOR,
SPINDOC, PKM, PKMYT1, FHOD1, SART1, NUP188, CH507-9B2.5, ATXN7L3, KPNB1, DUS3L, ILF3, RPAP1, HNRNPUL1, FANCA, FAM171A2, CTB-50L17.10, RNF166, ZNF768, ARHGDIA, CCDC86, LRFN4, MYO1C, DNMT1, ZNF512B, TRIM25,
NOB1, CNTROB, KIFC1, HDGF, CLUH, PFN1, BCL9L, NOC4L, TACC3, PPAN-P2RY11, ZC3H3, CDR2L, TPD52L2, BCR, ZNF574, UBQLN4, SUV39H1, PCNX3, ACD, TUBA1C, ZC3H18, RMI2, BSG, MAF1, UBE2O,
FADD, DONSON, DVL2, TRAF2, CIZ1, AP2A1, MCM5, NELFB, SLC38A12, NDOR1, PFAS, RGS19, SF3A2, COLGALT1, MRPS2, SLC10A3, RUVBL2, TPX2, PLOD3, ABHD15, HEATR6, E2F1, DHX16, PHF19, CTU2,
GCN1, BAG6, EFTUD2, TWNK, ELAC2, RFWD3, PPP5C, TRIP13, MTHFD1, SUPT16H, LAPTM4B, GALNT2, MRM1, G6PD, PPM1G, TFDP1, MGAT2, CACTIN, TMUB1, ARMC7, TUBB4B, RIOX1, TUBB, STRN4, PARP2,
MGAT4B, SUMO3, RPUSD1, ZNF205, CHAF1A, ENTREP3, RNF40, GSK3A, DPP9, CFL1, SLX9, SLC25A39, NOL6, RIC8A, TBC1D10B, SH3GL1, MYPOP, ATXN2L, CSNK2A1, WDR4, CAPN15, TRIM28, PRKCSH, PSMD3, MFSD12,
INTS1, TMEM259, DYNC2I2, ACTN4, AKT1S1, EIF6, SPAG5, AATF, CHMP1A, LRFN3, RHOF, EIF3C, SARS2, MYBL2, BLTP2, CEP131, IMPDH1, SCAF1, CDC37, TMEM184B, SF3B3, ZNF628, THAP11, CDCA4, ZNF777,
GTF3C5, CDH24, CEP170B, NUP85, AURKB, BUD13, SCARB1, UBE2C, PUF60, SHKBP1, NEURL4, TUBA1B, PSMD2, VARS1, IQGAP3, TMEM250, PRPF31, LRRC3, POFUT1, NSUN2, DAZAP1, GTF2H4, MIS18A, TBL3, RTN4R,
DDX27, YTHDF1, DOT1L, ZNF48, USP10, YY1, GPS2, ALYREF, PRPF8, SF3B2, CDK2, PLK1, ANKRD13B, POLG, AGPAT2, ADISSP, RBM42, TEDC2, ZFP41, PPP1R26, MTCL1, DHCR7, TEKTIP1, HMGA1, PPAN,
GANAB, COASY, ERCC2, UNG, GPRIN1, SCRIB, MRPL4, RAE1, TUBGCP2, RECQL4, ADM5, CMTM1, NRM, MCM6, DBNDD1, LRRC20, MELTF, PDXK, GPS1, HNRNPAB, LRRC59, SLC27A4, WDR18, CAMTA2, ENTR1

Transcription factor: FOXK2 (forkhead box K2)
